diazinon
Homo sapiens, DSigDB

Evidence: text mining of abstracts

Genes named with it (31):
- AATF (apoptosis antagonizing transcription factor): PMID 21770030, 22202465, 23638294, 19763822, 24312694, 21925701
- ACHE (acetylcholinesterase (Yt blood group)): PMID 21770030, 22036888, 21467751, 20808445, 21539304, 24139064
- ATP8A2 (ATPase phospholipid transporting 8A2): PMID 21234494, 23358447, 21673658, 22766015, 20026069, 22664235
- BDNF-AS (BDNF antisense RNA): PMID 22428454, 22428454, 22428454, 19130878, 23212306
- DDR2 (discoidin domain receptor tyrosine kinase 2): PMID 22688645, 22343720, 19161234, 20026089, 24931253
- GMPS (guanosine monophosphate synthase): PMID 21363964, 23235145, 21884933, 24788516, 21455483, 22158900
- GPX1 (glutathione peroxidase 1): PMID 21543467, 22972375, 20149458, 22742659, 20638787, 23979727
- GTF2B (general transcription factor IIB): PMID 24124207, 23966880, 22992452, 21070967, 20226668, 20226668
- H2BC17 (H2B clustered histone 17): PMID 24080031, 20498280, 22851644, 22549955, 24402317, 24497836
- HBB (hemoglobin subunit beta): PMID 21626794, 24126937, 21036580, 22879792, 22609857
- HFM1 (helicase for meiosis 1): PMID 24705096, 22885804, 20026069, 22081613, 21145792
- IL24 (interleukin 24): PMID 23021240, 19888195, 23661648, 23661648, 23157679, 24236457
- INS (insulin): PMID 22969365, 23012564, 23176672, 22879792, 22484362, 24238291
- ISYNA1 (inositol-3-phosphate synthase 1): PMID 20101506, 22729745, 22295564, 19841912, 23306632, 21871942
- KAT5 (lysine acetyltransferase 5): PMID 20921272, 22265563, 22265563, 22683313, 19907334, 23602893
- LDHA (lactate dehydrogenase A): PMID 23758154, 23849340, 24159690, 22871176, 20638787, 22484362
- LNPEP (leucyl and cystinyl aminopeptidase): PMID 21978066, 20879563, 22806867, 23758154, 22781438
- MLC1 (modulator of VRAC current 1): PMID 23464311, 20057013, 21963288, 21772084, 20831483, 21978060
- NBEAL2 (neurobeachin like 2): PMID 21160116, 20360959, 24180872, 23857267, 24152933, 23604691
- PALLD (palladin, cytoskeletal associated protein): PMID 22349309, 23132366, 22298112, 20977269, 22939129, 21953307
- PHETA1 (PH domain containing endocytic trafficking adaptor 1): PMID 25072052, 20397973, 20166658, 20405842, 22944209, 22484362
- PLXNA3 (plexin A3): PMID 22808895, 19660846, 21418819, 20509022, 23743654
- POLD3 (DNA polymerase delta 3, accessory subunit): PMID 21952914, 23619980, 20028820, 20028820, 24822024, 20368973
- PON2 (paraoxonase 2): PMID 22370355, 22683313, 19907334, 20405842, 23123254, 23602893
- REG3A (regenerating family member 3 alpha): PMID 19948211, 21398520, 21655147, 21835917, 20682304
- RNF20 (ring finger protein 20): PMID 20498280, 22663077, 21884933, 22851644, 24402317
- SETD1A (SET domain containing 1A, histone lysine methyltransferase): PMID 23235145, 23028359, 24613354, 23166019, 22663077, 21884933
- SLC7A1 (solute carrier family 7 member 1): PMID 23849340, 21925701, 21543467, 24478057, 22033900, 22972375
- TNF (tumor necrosis factor): PMID 20637253, 23979727, 20132806, 24879442, 24238291, 24238291
- TRAPPC9 (trafficking protein particle complex subunit 9): PMID 21766377, 21655147, 21262527, 23384000, 19724304, 20563640
- TXN (thioredoxin): PMID 23934151, 23166019, 24081332, 24451981, 23508102, 20879041
